Relations of Homo sapiens DIO2 in MSigDB transcription factor motif sets, through Pathway Commons

DIO2 has its expression controlled by ATF2; ATF3; CREB1; CUX1; FOXM1; GATA3; IRF1; IRF8; JUN; LEF1; LMO2; MEIS1; PAX8; POU1F1; POU3F1; PRRX2; TCF3; ZEB1.